# GOBP_GERANYLGERANYL_DIPHOSPHATE_METABOLIC_PROCESS

Organism: Homo sapiens
Source: MSigDB 2026.2.Hs, GO biological process

geranylgeranyl diphosphate metabolic process

Members (9):
FDPS, GGPS1, HMGCR, HMGCS1, IDI1, MVD, MVK, PLPP6, PMVK

Exact source: GO:0033385
